modification of postsynaptic structure
Homo sapiens, SynGO

GO term: GO:0099010

Annotated genes (6):
- ARHGAP44 (Rho GTPase activating protein 44): PMID 23739967 (cultneuron, confocal, none)
- CTTN (cortactin): PMID 14684878 (cultneuron, confocal, rnai, overexpression)
- DRD1 (dopamine receptor D1): PMID 25258080 (intacttissue, 2photon, antagonist)
- FILIP1 (filamin A interacting protein 1): PMID 25220605 (cultneuron, confocal, rnai, overexpression)
- RAP1B (RAP1B, member of RAS oncogene family): PMID 26844834 (intacttissue, confocal, overexpression)
- STAU1 (staufen double-stranded RNA binding protein 1): PMID 21635779 (intacttissue, confocal, field, rnai)
